phosphotransferase activity, for other substituted phosphate groups
Candida dubliniensis CD36, Gene Ontology annotations

Catalysis of the transfer of a substituted phosphate group, other than diphosphate or nucleotidyl residues, from one compound (donor) to a another (acceptor).

Identifier: GO:0016780
Parent terms: is a transferase activity, transferring phosphorus-containing groups
Child terms with annotated genes: CDP-alcohol phosphatidyltransferase activity (1); phosphatidyltransferase activity (1); mannose-ethanolamine phosphotransferase activity (1)
Aspect: molecular function
Evidence codes: IEA electronic annotation

Genes annotated directly: enables, IEA (5):
- CD36_44870 (CDP-diacylglycerol--inositol 3-phosphatidyltransferase)
- CD36_72380 (bifunctional diacylglycerol cholinephosphotransferase/ethanolaminephosphotransferase)
- ALG7 (UDP-N-acetylglucosamine--dolichyl-phosphate N-acetylglucosaminephosphotransferase)
- CHO1 (CDP-diacylglycerol-serine O-phosphatidyltransferase)
- CD36_00110 (cardiolipin synthase)

Further genes annotated to more specific terms (2):
- GPI7 (mannose-ethanolamine phosphotransferase)
- CD36_04900 (uncharacterized protein)
